# PUS7L

Organism: Homo sapiens
Source: miEAA, NPInter mature

microRNAs (10):
hsa-miR-1323 hsa-miR-548o-3p hsa-miR-33a-3p hsa-miR-217-5p hsa-miR-3166 hsa-miR-3202 hsa-miR-1290 hsa-miR-1236-3p hsa-miR-335-3p hsa-miR-548c-3p
